Set: extravillous
Species: Homo sapiens
Database: Harmonizome dataset GeneRIF Biological Term Annotations
Set type: biological term
Association: gene-biological term associations from literature-supported statements describing functions of genes
Measurement: association by literature curation

Genes (95):
CXCL10, CDH1, GKN1, MMP14, HBEGF, LEP, GCM1, IKZF1, DCC, FN1, CGB3, TTPA, MMP2, OSM, DLX3, VEGFA, CCL26, IL11, NFE2L2, ROCK1, PTGER1, CRH, EFNA1, IFNG, PTGER2,
F2R, HLA-G, GJA5, SMAD2, GALNT2, CXCL16, ITGA5, CDKN1B, PCNA, TGFB3, FAS, MSTN, CXCL8, RAC1, ITGB1, LGALS8, DPP4, PTGER4, CALR, ERVW-1, DDAH1, ACKR5, INHA, MMP9, LAIR2,
TNF, CSPG4, UNC5B, CXCL12, EIF4E, IL11RA, INHBB, NEO1, PRLR, CREBBP, UCN, PLAU, PAPPA2, TSLP, CCL24, MGAT5, AGTR2, SMAD4, CGA, CREB1, PTGS2, IL1B, SERPINE2, PAEP, CCL11,
NCAM1, ENG, IGF1, HIF1A, STAT3, MMP1, MUC1, PPARG, ELF5, AGTR1, TGFB1, DDAH2, CDC42, IL6, LIF, EGFR, TP53, LVRN, CDKN1C, FASLG
